# serotonin receptor signaling pathway

Organism: Homo sapiens
Source: Gene Ontology annotations
Aspect: biological process
Evidence codes: IBA biological aspect of ancestor; IDA direct assay; IEA electronic annotation; ISS sequence or structural similarity; TAS traceable author statement

The series of molecular signals generated as a consequence of a serotonin receptor binding to one of its physiological ligands.

Genes annotated directly (10):
- HTR1A (5-hydroxytryptamine receptor 1A): involved in, ISS; IEA
- HTR2A (5-hydroxytryptamine receptor 2A): involved in, TAS PMID:9109547; IBA
- HTR2B (5-hydroxytryptamine receptor 2B): involved in, IBA
- HTR2C (5-hydroxytryptamine receptor 2C): involved in, IBA
- HTR3A (5-hydroxytryptamine receptor 3A): involved in, IDA PMID:17392525; IEA
- HTR3B (5-hydroxytryptamine receptor 3B): involved in, IDA PMID:17392525
- HTR3C (5-hydroxytryptamine receptor 3C): involved in, IDA PMID:17392525
- HTR3D (5-hydroxytryptamine receptor 3D): involved in, IDA PMID:17392525
- HTR3E (5-hydroxytryptamine receptor 3E): involved in, IDA PMID:17392525
- SLC6A4 (solute carrier family 6 member 4): involved in, IEA

Complexes and other annotated entities (5):
- 5-hydroxytryptamine-3A receptor complex: involved in, IDA PMID:17392525
- 5-hydroxytryptamine-3A/B receptor complex: involved in, IDA PMID:17392525
- 5-hydroxytryptamine-3A/C receptor complex: involved in, IDA PMID:17392525
- 5-hydroxytryptamine-3A/D receptor complex: involved in, IDA PMID:17392525
- 5-hydroxytryptamine-3A/E receptor complex: involved in, IDA PMID:17392525

Further genes annotated to more specific terms (5):
- HTR4 (5-hydroxytryptamine receptor 4)
- HTR6 (5-hydroxytryptamine receptor 6)
- ADCY6 (adenylate cyclase 6)
- GNAS (GNAS complex locus)
- HTR7 (5-hydroxytryptamine receptor 7)

Identifier: GO:0007210
Synonyms: serotonin receptor signalling pathway
Parent terms: is a signal transduction; part of cellular response to dopamine
Child terms with annotated genes: adenylate cyclase-activating serotonin receptor signaling pathway (5); serotonin-gated cation-selective signaling pathway (5)
